Organism: Caenorhabditis elegans
Source: WormEnrichr library Human Diseases from WormBase 2018
Set type: genes linked to a human disease

Genes (27):
best-1, best-10, best-11, best-12, best-13, best-14, best-15, best-16, best-17, best-18, best-19, best-2, best-20, best-21, best-22, best-23, best-24, best-25, best-26, best-3, best-4, best-5, best-6, best-7, best-8,
best-9, C09B9.85

Set: vitelliform macular dystrophy(DOID:0050661)
